Organism: Homo sapiens
Source: Harmonizome dataset DisGeNET Gene-Disease Associations
Set type: disease
Association: gene-disease associations curated from genetic association studies
Measurement: genetic association by data aggregation from genome-wide association and other genetic association studies

Genes (22):
- ALDH2 (aldehyde dehydrogenase 2 family member)
- CCK (cholecystokinin)
- CCKAR (cholecystokinin A receptor)
- CHRM2 (cholinergic receptor muscarinic 2)
- CLOCK (clock circadian regulator)
- CNR1 (cannabinoid receptor 1)
- COMT (catechol-O-methyltransferase)
- DBH (dopamine beta-hydroxylase)
- DRD2 (dopamine receptor D2)
- DRD3 (dopamine receptor D3)
- GRIK3 (glutamate ionotropic receptor kainate type subunit 3)
- GRM7 (glutamate metabotropic receptor 7)
- GRM8 (glutamate metabotropic receptor 8)
- MAPT (microtubule associated protein tau)
- MTOR (mechanistic target of rapamycin kinase)
- NPY (neuropeptide Y)
- OPRM1 (opioid receptor mu 1)
- RPS6KB1 (ribosomal protein S6 kinase B1)
- SLC6A3 (solute carrier family 6 member 3)
- SLC6A4 (solute carrier family 6 member 4)
- TH (tyrosine hydroxylase)
- VEGFA (vascular endothelial growth factor A)

Gene list: Alcohol Withdrawal Delirium
Link: https://www.disgenet.org/browser/0/1/0/C0001957
